Transcription factor: ZNF69 (zinc finger protein 69)
Species: Homo sapiens
Database: ChEA3 tissue library, adipose
Content: genes co-expressed with the factor in samples of this tissue

Co-expressed genes (300):
PTCD2, TMEM184C, RPL23AP82, SLC30A6, DBT, CLPX, CEP76, NDUFAF7, PTPDC1, GTPBP8, TMLHE, STYX, GATC, THAP6, COG6, TEFM, MPHOSPH9, ZNF542P, NMNAT1, DHTKD1, MRPL19, NDUFS1, PRORP, SCO1, UBXN2A,
RIMOC1, BCKDHB, ZKSCAN5, MAPDA, SYDE2, PHAX, TCAIM, DNAJC28, ARMC8, AK4, MISO1, QRSL1, PSTK, SCRN3, GUF1, ZMYM5, ZNF610, VPS37A, SLC67A2, KBTBD6, HACD3, VEZT, SDAD1P1, ZNF616, CLCC1,
CENPL, SLC25A53, HOMEZ, HDIP1, ZFP28, GPR180, APPBP2, PDHX, MFAP3, NKIRAS1, POLR3B, GFPT1, ZNF565, OCRL, USP33, LZIC, ZNF225, ZRANB3, MTAP, ZNF280C, ZNF543, DNAJC16, TRHDE, KIAA1958, RAB3GAP1,
ZNF555, ADAMTS12, ZNF772, USO1, C5orf22, SEPTIN11, MRPS5, LYRM7, ZNF563, UHMK1, ZNF106, USH2A, CAMKMT, MRPL30, ATP6V1D, RANBP17, PDSS2, COA7, AKAP10, OMA1, LDAH, IBTK, ARSG, ZNF81, ZNF134,
SMARCA1, MME, TRIM23, TCAF1, MRPS30, ZNF544, SPAST, NME6, FSBP, AFG1L, TBCCD1, TMED8, ZNF17, HARBI1, SLC51A, PDE12, MTPAP, GFM1, ZNF35, NDUFA9, MSANTD4, PTPN13, ZFP82, ZNF45, ZNF229,
LINC00933, UTP14C, ZNF260, ZYG11B, ZNF155, MAP3K13, GNE, RRP8, BORCS5, JADE3, FAN1, AP4E1, MKRN2, HIBCH, INVS, USP46, ZNF613, CCDC126, ZNF605, DOCK7, TRMT2B, SLC9A6, FNBP1P1, XPNPEP3, ASH2L,
HUS1, ZNF20, SCAI, DCTN4, UBE4A, FBXO22, BRAP, ZNF626, EXOSC3, DHX32, LRRC28, MRPL44, LNPK, DTWD2, SPATA7, FERRY3, VIRMA, TXLNG, CHCHD7, MIB1, C9orf85, TUBGCP5, KIAA1586, RMDN2, SPRTN,
GTPBP10, MTERF1, SLC16A7, ERCC8, PGRMC1, RHOT1, GS1-124K5.12, ZNF880, ZNF132, LYRM2, TMEM117, AASDH, TRIM61, GEMIN5, ZNF599, TMX2P1, ERCC6, INIP, UQCC1, ARL6, PUS10, REST, PREPL, KLHL20, CHM,
PMS2, FAM217B, TOMM70, ZC3HAV1L, STK39, MIA3, RMND1, TGS1, IARS2, LPIN1, ZNF639, SLC35B4, TTC21B, SPRYD4, SPATA31H1, PEX12, ZNF606, DEPDC4, MTFMT, UBR3, INTS2, YME1L1, ZNF669, SLC60A2, HDAC8,
CAND1, ITPR2, EXOC8, PCBD2, METTL15, PIGN, ZNF708, ZNF283, ACACA, TOGARAM1, ZNF197, MED9, CHP1, SLC39A9, SMIM13, POFUT3, C6orf120, AK9, ZBTB3, DNAJC24, CCNT1, HBS1L, ZNF433, PANK2, NIM1K,
USP38, ZNF776, BAG5, ZNF623, LONP2, HSCB, ZFYVE9, SPRYD7, ZNF189, RTCA, MTFR1, CPS1, ARHGAP20, STAU2, ZBTB5, ZDBF2, ZNF614, ZNF184, TMEM69, ZNF737, VTI1A, ZNF416, CCT6B, STPG1, MED18,
REEP3, POLR2B, PLA2G12A, SEC24A, RBBP9, EHBP1, GPHRA, RAP1GDS1, EIF2AK4, FASTKD2, TTLL7, NUDT19, PCCB, KRT18P59, PHACTR2, TYW5, CDC73, PANK1, SRFBP1, AFG3L2, SMU1, LMBRD2, MRPS17, ZNF582, RARS2
